# Primary_root

Organism: Homo sapiens
Source: Enrichr library Jensen TISSUES
Set type: genes or proteins expressed in a tissue or cell type
Resource: http://tissues.jensenlab.org/

Genes (20):
AGPS, FAM107A, GPSM2, GUSB, IGSF9, LARS1, MOB1B, NFYA, NFYC, PIN4, PRR13, PTPRM, SLC15A4, SLC39A12, SNRK, TERF1, TNFRSF10B, TRIT1, UBN1, WDR12
